Organism: Homo sapiens
Source: Harmonizome dataset PFOCR Pathway Figure Associations 2023
Set type: pathway

Genes (7):
LRP6, GRB2, EGF, LRP5, APC, BCL9, HGF

Gene list: PMC3072659__F1
Pathways that modulate canonical Wnt signaling (Pathway Figure Optical Character Recognition, )
Study: PMC3072659
Link: https://pfocr.wikipathways.org/figures/PMC3072659__F1.html
